GO term: DNA replication checkpoint signaling
Species: Macaca mulatta
Database: Gene Ontology annotations
Description: A signal transduction process that contributes to a DNA replication checkpoint, that prevents the initiation of nuclear division until DNA replication is complete, thereby ensuring that progeny inherit a full complement of the genome.
Identifier: GO:0000076
Synonyms: DNA replication checkpoint; signal transduction involved in DNA replication checkpoint
Parent terms: is a DNA integrity checkpoint signaling
Child terms with annotated genes: mitotic DNA replication checkpoint signaling (7)
Aspect: biological process
Evidence codes: IBA biological aspect of ancestor; IEA electronic annotation; ISS sequence or structural similarity

Genes annotated directly (8):
- CDT1 (chromatin licensing and DNA replication factor 1): involved in, IBA; IEA
- MDC1 (mediator of DNA damage checkpoint 1): involved in, IBA; IEA; ISS
- RAD9A (RAD9 checkpoint clamp component A): involved in, IBA
- RAD9B (RAD9 checkpoint clamp component B): involved in, IBA
- SLC25A16 (solute carrier family 25 member 16): involved in, IEA
- TIMELESS (timeless circadian regulator): involved in, IBA
- TIPIN (TIMELESS interacting protein): involved in, IEA
- TOPBP1 (DNA topoisomerase II binding protein 1): involved in, IEA

Further genes annotated to more specific terms (6):
RAD17, CLSPN, DONSON, TICRR, NAE1, ZNF830
